bands
Homo sapiens, Harmonizome dataset GeneRIF Biological Term Annotations

Set type: biological term
Association: gene-biological term associations from literature-supported statements describing functions of genes
Measurement: association by literature curation

Genes (27):
APP, BAX, BCL2, CNBP, ETV6, FGF2, FIBP, HLA-DRB1, IL17RA, JAK2, KCNH7, LEMD1, LHCGR, MMP2, MMP9, NCAM1, NISCH, PLAU, RAG1, RUNX1, SLC4A1, SPATA19, TF, TRB, TRG,
TYMP, VWF
